follicle-stimulating hormone receptor activity
Sus scrofa, Gene Ontology annotations

Combining with follicle-stimulating hormone to initiate a change in cell activity.

Identifier: GO:0004963
Synonyms: follicle stimulating hormone receptor activity; FSH receptor activity
Parent terms: is a protein-hormone receptor activity
Aspect: molecular function
Evidence codes: IBA biological aspect of ancestor; IEA electronic annotation; ISS sequence or structural similarity

Genes annotated directly (1):
- FSHR (follicle stimulating hormone receptor): enables, IEA; IBA; ISS
